negative regulation of odontoblast differentiation
Canis lupus familiaris, Gene Ontology annotations

Any process that stops, prevents or reduces the frequency, rate or extent of odontoblast differentiation.

Identifier: GO:1901330
Synonyms: down regulation of odontoblast differentiation; down-regulation of odontoblast differentiation; downregulation of odontoblast differentiation
Parent terms: is a inhibition of neuroepithelial cell differentiation; is a regulation of odontoblast differentiation
Regulates: negatively regulates odontoblast differentiation
Aspect: biological process
Evidence codes: IEA electronic annotation

Genes annotated directly (1):
- MSX1 (msh homeobox 1): involved in, IEA
